Structure: medulla serpentine layer
Species: Drosophila melanogaster
Database: Alliance of Genome Resources curated wild-type expression
Description: A major layer of extensive tangential fibers in the medulla, many of which project via the posterior optic commissure to the opposite medulla. It is the 7th most lateral layer of the medulla.
Identifier: FBbt:00003756
Synonyms: medulla layer 7; SPL
Parent terms: is a medulla layer

Genes expressed here (1):
- NaCP60E (Na channel protein 60E): (adult stage, immunohistochemistry) PMID:12488978
